Organism: Homo sapiens
Source: Enrichr library Rare Diseases GeneRIF Gene Lists
Set type: genes associated with a disease
Resource: https://www.ncbi.nlm.nih.gov/gene/about-generif

Genes (14):
ATP2A3, CDH1, ERBB3, MDM2, PDGFRA, PDGFRB, RARB, RPS27A, SFN, SMARCB1, SOX10, TERT, TP53, TWIST1

Gene set: Choroid plexus papilloma
